Organism: Homo sapiens
Source: Human Phenotype Ontology gene annotations

Genes with this phenotype in their diseases (1):
- TNFRSF11B (TNF receptor superfamily member 11b): juvenile Paget disease (OMIM:239000, 1/1)

Phenotype: Increased urine deoxypyridinoline level
An increased level of deoxypyridinoline in the urine. Deoxypyridinoline is a crosslink product of collagen molecules found in bone and excreted in urine during bone degradation, has been described as a marker of bone turnover.
Identifier: HP:0033355
Synonyms: Elevated urinary DPD
Parent terms: is a Elevated urinary collagen degradation products
